# dmnq

Organism: Homo sapiens
Source: DSigDB
Evidence: PubChem bioassay activity

Targets (15):
- ALDH1A1 (aldehyde dehydrogenase 1 family member A1): Potency 14.1254 uM
- CYP1A2 (cytochrome P450 family 1 subfamily A member 2)
- CYP3A4 (cytochrome P450 family 3 subfamily A member 4): Potency 19.9526 uM
- EHMT2 (euchromatic histone lysine methyltransferase 2): Potency 19.9526 uM
- GLS (glutaminase): Potency 10.0 uM
- HIF1A (hypoxia inducible factor 1 subunit alpha): Potency 7.9433 uM
- HSP90AA1 (heat shock protein 90 alpha family class A member 1)
- MAPT (microtubule associated protein tau): Potency 12.5893 uM
- POLB (DNA polymerase beta): Potency 28.1838 uM
- POLI (DNA polymerase iota): Potency 12.5893 uM; Potency 22.3872 uM
- TDP1 (tyrosyl-DNA phosphodiesterase 1): Potency 7.9433 uM; Potency 8.9125 uM
- THPO (thrombopoietin): Potency 3.9811 uM
- TP53 (tumor protein p53): Potency 3.9811 uM; Potency 6.3096 uM
- USP1 (ubiquitin specific peptidase 1): Potency 17.7828 uM; Potency 29.6203 uM
- VDR (vitamin D receptor): Potency 35.4813 uM
